GO term: thymocyte migration
Species: Sus scrofa
Database: Gene Ontology annotations
Description: The movement of a thymocyte through distinct intrathymic niches (e.g. medulla, cortex), where it receives a unique set of developmental cues required for T-cell development.
Identifier: GO:0072679
Synonyms: thymic lymphocyte migration
Parent terms: is a T cell migration
Aspect: biological process
Evidence codes: IBA biological aspect of ancestor

Genes annotated directly (1):
- CCR6 (C-C motif chemokine receptor 6): involved in, IBA
